Organism: Homo sapiens
Source: DisGeNET, curated associations
Class: Disease or Syndrome

Associated genes (17):
- ATN1 (atrophin 1): score 0.70; CTD, GENOMICS_ENGLAND, ORPHANET; 0 papers
- PRNP (prion protein (Kanno blood group)): score 0.31; CTD; 1 papers
- AFG3L2 (AFG3 like matrix AAA peptidase subunit 2): score 0.31; CTD; 1 papers
- CHD2 (chromodomain helicase DNA binding protein 2): score 0.30; CTD; 0 papers
- KCNC1 (potassium voltage-gated channel subfamily C member 1): score 0.30; CTD; 1 papers
- NEU1 (neuraminidase 1): score 0.30; CTD; 1 papers
- SERPINI1 (serpin family I member 1): score 0.30; CTD; 1 papers
- TSC1 (TSC complex subunit 1): score 0.30; CTD; 1 papers
- EPM2A (EPM2A glucan phosphatase, laforin): score 0.30; CTD; 1 papers
- GOSR2 (golgi SNAP receptor complex member 2): score 0.30; CTD; 0 papers
- CERS1 (ceramide synthase 1): score 0.30; CTD; 0 papers
- SACS (sacsin molecular chaperone): score 0.30; CTD; 1 papers
- CLN6 (CLN6 transmembrane ER protein): score 0.30; CTD; 1 papers
- PRDM8 (PR/SET domain 8): score 0.30; CTD; 0 papers
- TBC1D24 (TBC1 domain family member 24): score 0.30; CTD; 1 papers
- LMNB2 (lamin B2): score 0.30; CTD; 0 papers
- NHLRC1 (NHL repeat containing E3 ubiquitin protein ligase 1): score 0.30; CTD; 1 papers

Disease: Dentatorubral-Pallidoluysian Atrophy
UMLS: C0751781
